# Alagille syndrome

Organism: Homo sapiens
Source: PanelApp Australia gene panels (green: diagnostic grade; amber: borderline; red: low evidence)

This panel was developed and is maintained by VCGS.

Genes on the panel (2):
- JAG1 (jagged canonical Notch ligand 1): green, (monoallelic; Alagille syndrome, MIM# 1 118450)
- NOTCH2 (notch receptor 2): green, (monoallelic; Alagille syndrome 2, MIM# 610205)

Parent terms: is a Dysmorphic and congenital abnormality syndromes
